Organism: Homo sapiens
Source: Human Phenotype Ontology gene annotations
Further genes annotated only to more specific terms: 838

Genes with this phenotype in their diseases (66):
- GFM2 (GTP dependent ribosome recycling factor mitochondrial GFM2): combined oxidative phosphorylation deficiency 39 (OMIM:618397, 1/2)
- ERLIN2 (ER lipid raft associated 2): spastic paraplegia 18b, autosomal recessive (OMIM:611225, 11/11)
- TTN (titin): early-onset myopathy with fatal cardiomyopathy (OMIM:611705, 5/5)
- FLVCR1 (FLVCR choline and heme transporter 1): neurodevelopmental disorder with microcephaly, absent speech, and hypotonia (OMIM:621060, 1/1)
- TOR1AIP1 (torsin 1A interacting protein 1): autosomal recessive limb-girdle muscular dystrophy type 2Y (OMIM:617072, 1/2)
- ACTA1 (actin alpha 1, skeletal muscle): congenital myopathy 2c, severe infantile, autosomal dominant (OMIM:620278, 1/1)
- SPTSSA (serine palmitoyltransferase small subunit A): spastic paraplegia 90B, autosomal recessive (OMIM:620417, 1/1)
- NALCN (sodium leak channel, non-selective): hypotonia, infantile, with psychomotor retardation and characteristic facies 1 (OMIM:615419, 2/2)
- ELOVL4 (ELOVL fatty acid elongase 4): ichthyosis, spastic quadriplegia, and impaired intellectual development (OMIM:614457, 2/4)
- PDGFRB (platelet derived growth factor receptor beta): acroosteolysis-keloid-like lesions-premature aging syndrome (OMIM:601812, 1/4)
- COL6A3 (collagen type VI alpha 3 chain): Bethlem myopathy 1C (OMIM:620726, 1/2)
- HIKESHI (heat shock protein nuclear import factor hikeshi): leukodystrophy, hypomyelinating, 13 (OMIM:616881, 2/6)
- SNUPN (snurportin 1): muscular dystrophy, limb-girdle, autosomal recessive 29 (OMIM:620793, 4/4)
- LTBP3 (latent transforming growth factor beta binding protein 3): Geleophysic dysplasia (ORPHA:2623, frequent)
- NACC1 (nucleus accumbens associated 1): neurodevelopmental disorder with epilepsy, cataracts, feeding difficulties, and delayed brain myelination (OMIM:617393, 1/7)
- TRAF7 (TNF receptor associated factor 7): cardiac, facial, and digital anomalies with developmental delay (OMIM:618164, 8/42)
- FUT8 (fucosyltransferase 8): congenital disorder of glycosylation with defective fucosylation 1 (OMIM:618005, 1/3)
- KDM2B (lysine demethylase 2B): neurodevelopmental disorder with congenital cardiac defects and variable renal and ocular abnormalities (OMIM:621474, 1/1)
- PTH1R (parathyroid hormone 1 receptor): Metaphyseal chondrodysplasia, Jansen type (ORPHA:33067, occasional)
- ERCC8 (ERCC excision repair 8, CSA ubiquitin ligase complex subunit): Cockayne syndrome type 1 (OMIM:216400, 8/8)
- FLNC (filamin C): Muscle filaminopathy (ORPHA:171445, occasional)
- FAM111B (FAM111 trypsin like peptidase B): hereditary sclerosing poikiloderma with tendon and pulmonary involvement (OMIM:615704, 5/6)
- SCARF2 (scavenger receptor class F member 2): Van den Ende-Gupta syndrome (ORPHA:2460, frequent)
- STAT4 (signal transducer and activator of transcription 4): disabling pansclerotic morphea of childhood (OMIM:620443, 3/4)
- POLR1A (RNA polymerase I subunit A): acrofacial dysostosis Cincinnati type (OMIM:616462, 2/16)
- FAM177A1 (family with sequence similarity 177 member A1): neurodevelopmental disorder with white matter abnormalities and gait disturbance (OMIM:621152, 2/5)
- B3GALT6 (beta-1,3-galactosyltransferase 6): Ehlers-Danlos syndrome, spondylodysplastic type, 2 (OMIM:615349, 10/10)
- LIAS (lipoic acid synthetase): lipoic acid synthetase deficiency (OMIM:614462, 1/1)
- AIMP1 (aminoacyl tRNA synthetase complex interacting multifunctional protein 1): leukodystrophy, hypomyelinating, 3 (OMIM:260600, 6/7)
- BUD13 (BUD13 spliceosome associated protein): achalasia-progeroid syndrome (OMIM:621123, 3/5)
- COG3 (component of oligomeric golgi complex 3): congenital disorder of glycosylation, type IIbb (OMIM:620546, 1/3)
- NKX6-2 (NK6 homeobox 2): spastic ataxia 8, autosomal recessive, with hypomyelinating leukodystrophy (OMIM:617560, 4/5)
- GRIA4 (glutamate ionotropic receptor AMPA type subunit 4): neurodevelopmental disorder with or without seizures and gait abnormalities (OMIM:617864, 1/5)
- EXOSC8 (exosome component 8): pontocerebellar hypoplasia, type 1C (OMIM:616081, 3/11)
- LMNA (lamin A/C): Emery-Dreifuss muscular dystrophy 3, autosomal recessive (OMIM:616516, 1/1)
- BRAT1 (BRCA1 associated ATM activator 1): neonatal-onset encephalopathy with rigidity and seizures (OMIM:614498, 2/2)
- PGBD5 (piggyBac transposable element derived 5): neurodevelopmental disorder with seizures, hypotonia, and variable spasticity (OMIM:621482, 2/6)
- KLHL7 (kelch like family member 7): PERCHING syndrome (OMIM:617055, 3/4)
- TPM2 (tropomyosin 2): congenital myopathy 23 (OMIM:609285, 8/8)
- NCAPG2 (non-SMC condensin II complex subunit G2): Khan-Khan-Katsanis syndrome (OMIM:618460, 1/2)
- MRPS34 (mitochondrial ribosomal protein S34): combined oxidative phosphorylation deficiency 32 (OMIM:617664, 3/6)
- GSC (goosecoid homeobox): short stature-auditory canal atresia-mandibular hypoplasia-skeletal anomalies syndrome (OMIM:602471, 1/4)
- FBN1 (fibrillin 1): Geleophysic dysplasia (ORPHA:2623, frequent)
- PCNA (proliferating cell nuclear antigen): ataxia-telangiectasia-like disorder 2 (OMIM:615919, 1/4)
- WDR45B (WD repeat domain 45B): neurodevelopmental disorder with spastic quadriplegia and brain abnormalities with or without seizures (OMIM:617977, 5/6)
- FCSK (fucose kinase): congenital disorder of glycosylation with defective fucosylation 2 (OMIM:618324, 2/2)
- ATP6V1A (ATPase H+ transporting V1 subunit A): autosomal recessive cutis laxa type 2D (OMIM:617403, 1/3)
- COASY (Coenzyme A synthase): pontocerebellar hypoplasia, type 12 (OMIM:618266, 1/4)
- IBA57 (iron-sulfur cluster assembly factor IBA57): Multiple mitochondrial dysfunctions syndrome type 3 (ORPHA:363424, frequent)
- ALG1 (ALG1 chitobiosyldiphosphodolichol beta-mannosyltransferase): ALG1-congenital disorder of glycosylation (OMIM:608540, 1/1)
- PRUNE1 (prune exopolyphosphatase 1): neurodevelopmental disorder with microcephaly, hypotonia, and variable brain anomalies (OMIM:617481, 7/8)
- ACER3 (alkaline ceramidase 3): alkaline ceramidase 3 deficiency (OMIM:617762, 2/2)
- BGN (biglycan): Meester-Loeys syndrome (OMIM:300989, 4/7)
- POGZ (pogo transposable element derived with ZNF domain): intellectual disability-microcephaly-strabismus-behavioral abnormalities syndrome (OMIM:616364, 1/14)
- DDC (dopa decarboxylase): Aromatic L-amino acid decarboxylase deficiency (ORPHA:35708, very rare)
- HSPB8 (heat shock protein family B (small) member 8): myopathy, myofibrillar, 13, with rimmed vacuoles (OMIM:621078, 1/1)
- TNPO3 (transportin 3): autosomal dominant limb-girdle muscular dystrophy type 1F (OMIM:608423, 2/32)
- SLC26A2 (solute carrier family 26 member 2): Diastrophic dysplasia (ORPHA:628, frequent)
- POLD1 (DNA polymerase delta 1, catalytic subunit): mandibular hypoplasia-deafness-progeroid syndrome (OMIM:615381, 4/4)
- TBCK (TBC1 domain containing kinase): hypotonia, infantile, with psychomotor retardation and characteristic facies 3 (OMIM:616900, 1/2)
- STIM1 (stromal interaction molecule 1): myopathy, tubular aggregate, 1 (OMIM:160565, 6/11)
- ADAMTSL2 (ADAMTS like 2): Geleophysic dysplasia (ORPHA:2623, frequent)
- TRIP4 (thyroid hormone receptor interactor 4): congenital muscular dystrophy-respiratory failure-skin abnormalities-joint hyperlaxity syndrome (OMIM:617066, 2/4)
- GMPPB (GDP-mannose pyrophosphorylase B): muscular dystrophy-dystroglycanopathy type B14 (OMIM:615351)
- FLVCR2 (FLVCR choline and putative heme transporter 2): proliferative vasculopathy and hydranencephaly-hydrocephaly syndrome (OMIM:225790, 6/7)
- ATP6V1E1 (ATPase H+ transporting V1 subunit E1): autosomal recessive cutis laxa type 2C (OMIM:617402, 1/4)

Genes in whose patients this phenotype was looked for and not seen (6):
- KLC4 : early-childhood-onset neurodegeneration with retinitis pigmentosa, sensorineural hearing loss, and demyelinating peripheral neuropathy (OMIM:621129, 0/1)
- ELFN1 : Dursun-Ozgul neurodevelopmental syndrome (OMIM:621344, 0/8)
- WDR83OS : neurodevelopmental disorder with variable familial hypercholanemia (OMIM:621016, 0/13)
- EEFSEC : neurodevelopmental disorder with progressive spasticity and brain abnormalities (OMIM:621102, 0/8)
- RTN2 (reticulon 2): hereditary spastic paraplegia 12 (OMIM:604805, 0/1)
- EMD : dilated cardiomyopathy 3C (OMIM:301163, 0/1)

Phenotype: Joint contracture
A limitation in the passive range of motion of a joint resulting from loss of elasticity in the periarticular tissues owing to structural changes of non-bony tissues, such as muscles, tendons, ligaments, joint capsules or skin. A contracture prevents movement of the associated body part.
Identifier: HP:0034392
Synonyms: Contracture
Parent terms: is a Abnormality of connective tissue; is a Abnormality of joint mobility; is a Abnormal skeletal muscle morphology; is a Abnormal tendon morphology
Child terms with annotated genes: Flexion contracture (714); Limb joint contracture (517); Neck joint contracture (4)
